small conductance calcium-activated potassium channel activity
Xenopus tropicalis, Gene Ontology annotations

Enables the transmembrane transfer of potassium by a channel with a unit conductance of 2 to 20 picoSiemens that opens in response to stimulus by internal calcium ions. Small conductance calcium-activated potassium channels are more sensitive to calcium than are large conductance calcium-activated potassium channels. Transport by a channel involves catalysis of facilitated diffusion of a solute (by an energy-independent process) involving passage through a transmembrane aqueous pore or channel, without evidence for a carrier-mediated mechanism.

Identifier: GO:0016286
Synonyms: SK calcium-activated potassium channel activity; SK KCa channels; small conductance KCa channels
Parent terms: is a calcium-activated potassium channel activity
Aspect: molecular function
Evidence codes: IBA biological aspect of ancestor; IEA electronic annotation

Genes annotated directly (5):
- kcnn1 (potassium channel, calcium activated intermediate/small conductance subfamily N alpha, member 1): enables, IEA; IBA
- kcnn2 (potassium channel, calcium activated intermediate/small conductance subfamily N alpha, member 2): enables, IEA; IBA
- kcnn3 (potassium calcium-activated channel subfamily N member 3): enables, IEA; IBA
- kcnn4 (potassium channel, calcium activated intermediate/small conductance subfamily N alpha, member 4): enables, IEA
- LOC101730557 (small conductance calcium-activated potassium channel protein 3): enables, IEA
